Organism: Homo sapiens
Source: miEAA, GO Annotations indirect mature

microRNAs (3):
hsa-miR-10a-5p, hsa-miR-128-3p, hsa-miR-138-5p

microRNA set: spinal cord patterning (GO:0021511)
